Organism: Arabidopsis thaliana
Source: Gene Ontology annotations
Aspect: cellular component
Evidence codes: IDA direct assay

Genes annotated directly (1):
- KCO6: part of, IDA PMID:31201323

GO term: potassium channel complex
An ion channel complex through which potassium ions pass.
Identifier: GO:0034705
Parent terms: is a cation channel complex
